# Ganglioside GM3 (d18:0/22:0)

Organism: Homo sapiens
Source: Harmonizome dataset HMDB Metabolites of Enzymes
Set type: metabolite
Association: protein-metabolite associations by manual literature curation
Measurement: association by literature curation

Genes (39):
B3GALT5 B3GNT5 CD1A CD1B CD1C CD1D CD1E CPTP GBA2 GBGT1 GLTP GLTPD2 GM2A GPAA1 LBP NPC2 PIGA PIGB PIGC PIGF PIGG PIGH PIGK PIGL PIGM
PIGN PIGO PIGP PIGQ PIGS PIGT PIGU PIGV PIGW PIGX PIGY PIGZ PLEKHA8 PLEKHA8P1

Link: http://www.hmdb.ca/metabolites/HMDB11920
